Genes with Mutations Associated with Testicular Male Infertility
Homo sapiens, Enrichr library Elsevier Pathway Collection

Set type: genes taking part in a curated pathway
Resource: http://www.transgene.ru/disease-pathways/

Genes (38):
- AMH (anti-Mullerian hormone)
- AMHR2 (anti-Mullerian hormone receptor type 2)
- AR (androgen receptor)
- ARID5B (AT-rich interaction domain 5B)
- ATP2B4 (ATPase plasma membrane Ca2+ transporting 4)
- CATSPER1 (cation channel sperm associated 1)
- CATSPER2 (cation channel sperm associated 2)
- CBX2 (chromobox 2)
- CFTR (CF transmembrane conductance regulator)
- CYP11A1 (cytochrome P450 family 11 subfamily A member 1)
- CYP17A1 (cytochrome P450 family 17 subfamily A member 1)
- DHH (desert hedgehog signaling molecule)
- DNAH11 (dynein axonemal heavy chain 11)
- DNAH5 (dynein axonemal heavy chain 5)
- DNAI1 (dynein axonemal intermediate chain 1)
- DNAI2 (dynein axonemal intermediate chain 2)
- HOXA10 (homeobox A10)
- HOXA11 (homeobox A11)
- HSD17B3 (hydroxysteroid 17-beta dehydrogenase 3)
- HSD3B2 (hydroxy-delta-5-steroid dehydrogenase, 3 beta- and steroid delta-isomerase 2)
- INSL3 (insulin like 3)
- LHCGR (luteinizing hormone/choriogonadotropin receptor)
- NME8 (NME/NM23 family member 8)
- NR0B1 (nuclear receptor subfamily 0 group B member 1)
- NR5A1 (nuclear receptor subfamily 5 group A member 1)
- PRM1 (protamine 1)
- PRM2 (protamine 2)
- RXFP2 (relaxin family peptide receptor 2)
- SLC26A8 (solute carrier family 26 member 8)
- SOX3 (SRY-box transcription factor 3)
- SOX9 (SRY-box transcription factor 9)
- SRD5A2 (steroid 5 alpha-reductase 2)
- SRY (sex determining region Y)
- STAR (steroidogenic acute regulatory protein)
- TEKT2 (tektin 2)
- TNP1 (transition protein 1)
- TNP2 (transition protein 2)
- WT1 (WT1 transcription factor)
